Organism: Homo sapiens
Source: ChEA3 tissue library, hematopoietic
Content: genes co-expressed with the factor in samples of this tissue

Co-expressed genes (300):
NR4A3, NR4A1, BHLHE40, NME1P1, EXOC5P1, PTGS2, TNFAIP3, MOB3A, ASTL, KDM6B, EGR3, FOSL2, ZFP36, TAMALIN, MYADM, FOSB, CH507-42P11.8, SGK1, NOS1AP, CHMP1B, PPP1R42, CSRNP1, AC007325.2, ZC3H12A, OR5B21,
MIDN, PPP1R15A, PTGER4, EGR2, OR14A2, NFKBIZ, RP11-1081L13.5, AC013444.1, TIPARP, S100Z, HBEGF, STX11, IL1RN, NFKBIA, CAMTA1, TVP23C, TUBGCP5, GPR183, MCL1, FOS, JUNB, SNAI1, CXCL2, RPL5P2, PLAUR,
ACSL5, RPS26P35, MEF2D, JUND, PIM3, ETV3, MAP3K8, RGCC, IFFO2, ATF3, NLRP3, PFKFB3, KLF6, NBPF2P, RGS1, PER1, PLK3, NBPF19, DDX3Y, NFKBID, RP11-274B21.2, GADD45B, CD83, KLF4, CDC42EP4,
NBPF14, BTG1, CCL3L3, PHB1P12, NPIPB3, IER2, JAK3, IFRD1, ZNF331, DUSP1, CDKN1A, EIF1, RP3-355L5.3, CCNL1, PDE4B, GBP6, NCDN, STK17B, OTUD4, NPIPB5, EGR1, TRIB1, KLF2, NFKB2, VPS13B,
COX7A2P1, TNFSF9, EMP1, DBT, CXCL8, AKAP13, BTG2, SLC2A3, AC011998.2, WDR45B, DDX3X, RP11-404F10.5, VWFP1, KCNQ1, SH2B3, PPP1R15B, CHMP4BP1, BCL3, HNRNPU, ARL4C, SIK1, ZCCHC12, YPEL5, RP11-156J23.1, TMSB4XP6,
RRP12, AHR, GABARAPL1, AC004057.1, MYO1F, RP11-1212A22.4, RP11-848G14.5, VPS37B, WNT1, TLE3, RP11-231C14.4, SKIL, NPIPA1, ARL5B, C17orf107, NAMPT, GNA13, ZNF487, KLF10, SOCS3, GOLGA8O, PLEKHG2, SRSF5, RP4-639J15.2, IDS,
GNL3, PHLDA1, OTUD1, ZNF275, B3GNT5, NFIB, PLXDC2, IRS2, PPP1CB, JMJD6, TYROBP, ICAM1, CTD-2501B8.1, AC138969.4, TP53INP2, MTRNR2L3, FAM157A, PTP4A1, RP11-206L10.2, CCL4L2, ICOS, GOLGA6L16P, NFIL3, BCL6, SUMO1P2,
NDFIP1P1, TSPYL2, ATP2B1, CREBBP, ITCH, SUGT1, TRBV10-2, AREG, DUSP2, MZT1P1, CCDC9, TSC22D3, REL, FAM30B, SRRM5, TNNI3K, GAL3ST2, AC069368.3, B4GALT6, GU182343.5, LUZP1, RIPK2, RP11-312P21.2, ATF2, NAMPTP1,
CH17-5A7.1, CTD-2336O2.2, UPP1, PELI1, IFNG, MT-ND2, RGS22, UBC, RP11-255H23.2, RP11-668G10.2, GFM2, SPDYE2B, METRNL, NCF1B, PDCD1, FEM1C, DDIT3, CD55, AP000362.1, ENDOU, CYLD, KIR3DP1, KDM2A, TREM1, RP11-757G14.3,
NOL4L, OSM, CD3E, RNF19B, PLEKHM1, EIF5, CFAP300, CSNK1D, NKG7, RP11-169E6.3, NEU4, DAPL1, LIM2, HMGN1P7, RHOF, CR1, EREG, S100A16, LRRC37A2, RPGR, TRIOBP, NCF1, SLC25A42, CMAHP, MTMR10,
SMAD7, AC068538.2, JOSD1, EP300, REM2, HIPK1, NBPF10, AADACL2, FMNL1, IL1B, NIPAL4, CD44, TIMELESS, PHF1, BLTP1, IPO7P1, RP11-569D9.5, IL10RA, RP11-1236K1.8, KRT8P42, TSC22D1, JUN, TNF, PAX8, HOXB6,
RASGEF1B, ATXN7, SUSD6, RP11-883G10.1, MCF2, ELF4, RP11-16E23.4, SARAF, LCP2, PPTC7, ZFY, MANSC1, AC141586.5, WDR72, ATXN1L, MXD1, AC241585.1, PARP8, RP11-446E9.1, KCTD9P1, TCEAL5, HIF1A, RAB8B, TRDJ2, FUT5

Transcription factor: NR4A2 (nuclear receptor subfamily 4 group A member 2)
